# positive regulation of cell wall organization or biogenesis

Organism: Schizosaccharomyces pombe
Source: Gene Ontology annotations
Aspect: biological process
Evidence codes: EXP inferred from experiment

Any process that activates or increases the frequency, rate or extent of cell wall organization or biogenesis.

Genes annotated directly (2):
- pek1 (MAP kinase kinase Pek1): involved in, EXP PMID:17881729
- pmk1 (MAP kinase Pmk1): involved in, EXP PMID:17881729

Identifier: GO:1903340
Synonyms: positive regulation of cell wall organisation or biogenesis; positive regulation of cell wall organization or biogenesis at cellular level; positive regulation of cellular cell wall organisation or biogenesis; positive regulation of cellular cell wall organization or biogenesis; up regulation of cell wall organisation or biogenesis; up regulation of cell wall organization or biogenesis
Parent terms: is a positive regulation of cellular process; is a regulation of cell wall organization or biogenesis
Regulates: positively regulates cell wall organization or biogenesis
